Organism: Xenopus tropicalis
Source: Gene Ontology annotations
Aspect: biological process
Evidence codes: IBA biological aspect of ancestor; IEA electronic annotation

Genes annotated directly (2):
- oplah (5-oxoprolinase, ATP-hydrolysing): involved in, IBA
- XB5764007 (provisional ortholog of gamma-glutamyltransferase 1): acts upstream of or within, IEA

Genes annotated directly: acts upstream of or within, IEA | involved in, IBA (5):
- chac2 (ChaC, cation transport regulator homolog 2)
- ggt1 (gamma-glutamyltransferase 1)
- chac1 (ChaC glutathione-specific gamma-glutamylcyclotransferase 1)
- ggt7 (gamma-glutamyltransferase 7)
- ggt5 (gamma-glutamyltransferase 5)

GO term: glutathione catabolic process
The chemical reactions and pathways resulting in the breakdown of glutathione, the tripeptide glutamylcysteinylglycine, which acts as a coenzyme for some enzymes and as an antioxidant in the protection of sulfhydryl groups in enzymes and other proteins.
Identifier: GO:0006751
Synonyms: glutathione breakdown; glutathione catabolism; glutathione degradation
Parent terms: is a glutathione metabolic process; is a modified amino acid catabolic process; is a sulfur compound catabolic process
